# alkylglycerophosphoethanolamine phosphodiesterase activity

Organism: Mus musculus
Source: Gene Ontology annotations
Aspect: molecular function
Evidence codes: EXP inferred from experiment; IBA biological aspect of ancestor; IDA direct assay; IEA electronic annotation; ISO sequence orthology

Catalysis of the reaction: H2O + 1-alkyl-sn-glycero-3-phosphoethanolamine = ethanolamine + 1-alkyl-sn-glycerol 3-phosphate.

Genes annotated directly (5):
- Gnas (GNAS complex locus): enables, ISO PMID:21812758
- Gna11 (guanine nucleotide binding protein, alpha 11): enables, ISO PMID:21812758
- Gnb1 (guanine nucleotide binding protein (G protein), beta 1): enables, ISO PMID:21812758
- Gnaq (guanine nucleotide binding protein, alpha q polypeptide): enables, ISO PMID:21812758
- Enpp2 (ectonucleotide pyrophosphatase/phosphodiesterase 2): enables, IDA PMID:15096095; EXP PMID:17208043; EXP PMID:18175805; EXP PMID:21240269; 5 more

Identifier: GO:0047391
Parent terms: is a phosphoric diester hydrolase activity
